Phenotype: striated muscle myosin thick filament assembly
Species: Danio rerio
Database: ZFIN single-gene phenotypes, by affected structure or process
Description: The aggregation, arrangement and bonding together of proteins to form the myosin-based thick filaments of myofibrils in striated muscle.
Identifier: GO:0071688
Parent terms: is a cellular component assembly involved in morphogenesis; is a myosin filament assembly; part of myofibril assembly
Child terms with annotated genes: cardiac muscle myosin thick filament assembly (1)
Aspect: biological process

Genes whose perturbation gives this phenotype (1):
- naca (nascent polypeptide associated complex subunit alpha): (disrupted) WT + MO1-naca ZDB-PUB-090217-35

Further genes annotated to more specific terms (1):
- smyd1b (SET and MYND domain containing 1b)
